Organism: Homo sapiens
Source: Enrichr library BioPlex 2017
Set type: proteins that physically interact with the named protein or belong to its complex
Resource: http://bioplex.hms.harvard.edu/

Genes (26):
- E4F1 (E4F transcription factor 1)
- UBAC1 (UBA domain containing 1)
- CPNE4 (copine 4)
- ZNF133 (zinc finger protein 133)
- MDK (midkine)
- RPS2 (ribosomal protein S2)
- ZNF324B (zinc finger protein 324B)
- BHLHA15 (basic helix-loop-helix family member a15)
- H2AX (H2A.X variant histone)
- TLK2 (tousled like kinase 2)
- ZNF263 (zinc finger protein 263)
- SYNCRIP (synaptotagmin binding cytoplasmic RNA interacting protein)
- CTSG (cathepsin G)
- HNRNPA1 (heterogeneous nuclear ribonucleoprotein A1)
- THAP7 (THAP domain containing 7)
- ZNF274 (zinc finger protein 274)
- CCDC89 (coiled-coil domain containing 89)
- ZNF71 (zinc finger protein 71)
- FARP2 (FERM, ARH/RhoGEF and pleckstrin domain protein 2)
- CPNE7 (copine 7)
- RPSA (ribosomal protein SA)
- FAM78B (family with sequence similarity 78 member B)
- MAK16 (MAK16 homolog)
- ZNF408 (zinc finger protein 408)
- ZCRB1 (zinc finger CCHC-type and RNA binding motif containing 1)
- ZNF764 (zinc finger protein 764)

Gene list: RPS27A
